Organism: Mus musculus
Source: miEAA, miRPathDB GO Cellular component mature

microRNAs (8):
mmu-miR-1191b-3p, mmu-miR-1224-5p, mmu-miR-1901, mmu-miR-1960, mmu-miR-3058-5p, mmu-miR-3074-1-3p, mmu-miR-33-5p, mmu-miR-7650-3p

microRNA set: membrane
